# muscle cell proliferation (GO:0033002)

Organism: Mus musculus
Source: miEAA, GO Annotations indirect mature

microRNAs (4):
- mmu-miR-9-5p
- mmu-miR-495-3p
- mmu-miR-1192
- mmu-miR-425-5p
